Gene list: PMC3145766-pone.0022856.s007.xlsx-Down-reg-overrep-bp-BINGO-Unnamed 34
Species: Homo sapiens
Database: Enrichr library Rummagene signatures
Study: PMC3145766
Set type: gene sets mined from supplementary tables of open-access papers
Resource: https://rummagene.com/

Labelled down (11):
SACK1H, CEP152, NEIL3, TXNDC9, KIF11, SHISA2, ROR2, RPL13, BUB1B, EGFLAM, FZD5
